# Paired domain

Organism: Homo sapiens
Source: Harmonizome dataset InterPro Predicted Protein Domain Annotations
Set type: protein domain
Association: protein-protein domain associations by sequence similarity to domain signatures
Measurement: association by computational motif search

Genes (9):
PAX1, PAX2, PAX3, PAX4, PAX5, PAX6, PAX7, PAX8, PAX9

Link: https://www.ebi.ac.uk/interpro/entry/IPR001523
